Disease: Ventricular Fibrillation, Paroxysmal Familial, 2
Species: Homo sapiens
Database: Rat Genome Database disease ontology annotations
Identifier: DOID:9002426
Synonyms: VF2
Parent terms: is a Paroxysmal Ventricular Fibrillation
Evidence codes: IAGP association of genotype and phenotype

Genes annotated directly (1):
- DPP6 (dipeptidyl peptidase like 6): IAGP from ClinVar; IAGP from OMIM; IAGP from ClinVar PMID:25741868
